Curated Gene Ontology annotations of one organism
Evidence codes: EXP inferred from experiment

(RS)-norcoclaurine 6-O-methyltransferase activity (molecular function, GO:0030786)
- Q5C9L7 ((RS)-norcoclaurine 6-O-methyltransferase): enables, EXP PMID:27232113

(S)-coclaurine-N-methyltransferase activity (molecular function, GO:0030794)
- fCNMT ((S)-coclaurine N-methyltransferase): enables, EXP PMID:19624470

(S)-norcoclaurine synthase activity (molecular function, GO:0050474)
- Q67A25 (S-norcoclaurine synthase): enables, EXP PMID:17696451; enables, EXP PMID:15447655; enables, EXP PMID:19004827

Organism: Thalictrum flavum subsp. glaucum
